Organism: Pseudomonas aeruginosa PAO1
Source: Gene Ontology annotations
Aspect: molecular function
Evidence codes: IBA biological aspect of ancestor; IEA electronic annotation; IMP mutant phenotype

Genes annotated directly (3):
- PA0401: enables, IEA
- pyrC: enables, IEA; IBA
- pyrQ: enables, IMP PMID:15278241

GO term: dihydroorotase activity
Catalysis of the reaction: (S)-dihydroorotate + H2O = N-carbamoyl-L-aspartate + H+.
Identifier: GO:0004151
Parent terms: is a hydrolase activity, acting on carbon-nitrogen (but not peptide) bonds, in cyclic amides
